Organism: Homo sapiens
Source: GTRD 20.06 (part 2 of 6)
Method: at least one ChIP-seq meta-cluster of the factor in the promoter, -1000 to +100 bp from the transcription start site

Bound genes, continued:
ACADVL, LSM1, MCCD1P1, P2RY6, BCL6, PRKAB1, ELP6, MRPL20, TMEM106C, AL158211.3, NPTX2, TTC9-DT, HSPA5, ZNF48, SCGB1D4, KDM3B, FAM89A, ARPP21, TXNDC17, ZNF487, PLXNB1, CNTD1, TLX1NB, VSNL1, CPB1,
GLRX5, ICA1, RNF152, ANKRD12, DAG1, DOK1, RNASEH2B, LOC100287808, AC005072.1, CFAP54, ENSG00000278952, ENSG00000144785, LINC01206, MKI67, COPB2-DT, BOLL, RAD1, CCDC124, EDEM1, KCNQ3, REPS1, BCKDHB, ZNF26, KIF21A, CLEC11A,
AL023581.2, RET, PRDM12, KBTBD4, TFAP4, SAR1B, CPOX, KIF5C, NUP43, ENSG00000254537, SLC45A3, SLC27A5, ZNF773, IFFO2, AKT1S1, AUNIP, UFD1, ENSG00000260493, ATP6V1G2, TP53INP1, GSAP, ZNF551, ENSG00000248668, SPRTN, GPHRB,
UTRN, FRG1BP, RPL10A, ENSG00000224426, AC104662.2, POMGNT2, ENSG00000260702, RPL7AP39, SS18L1, GUSBP1, ENSG00000140650, ENSG00000260289, ATP6AP1, ID2, EPPIN, AC135048.3, BRWD3, DTL, TTC16, AC079174.1, B9D1, DNAAF9, CSNK1D, SRP19, STX5-DT,
XPO4, AL023806.1, DYRK1B, PSME2, AAGAB, ATL1, JAG1, RTCB, ESPL1, ENSG00000258743, DLAT, ENSG00000278973, URM1, SLU7, CDHR2, TOPBP1, AC008735.2, ENSG00000253563, GLI1, FGF9, TBPL1, LOC105378044, DIRAS2, KANSL2, ZNF627,
PPP4R3B, PSIP1, SKAP2, AC026495.1, PXMP2, AC135050.5, NCAPH, GALNT13, MEST, LINC03123, RAB10, WNT5A, SPACA3, LOC100419716, ENSG00000234758, ENSG00000238008, E4F1, VPS4B, MYO9B, DHRS3, Z93241.1, ENSG00000236200, LINC02223, C22orf46P, SH3RF1,
ATXN8OS, ENSG00000273784, NFKBIZ, CXorf58, SMIM15, RNA5SP506, DYNC2H1, DGKG, AC026950.2, CNBD2, RORA, ZBTB16, VIPR1, SERTAD3-AS1, ENSG00000280717, ENSG00000279821, FSD1L, COA7, DENND6A-DT, ENSG00000118990, DDX41, TADA1, ST6GALNAC2, ADAMTSL5, AC078883.2,
LOC102723701, EVI5, MKNK1, SLC12A5-AS1, RTN4R, TMEM167B-DT, ENSG00000246982, RBAK, SNORA57, AC022154.1, H2BC21, ATG7, FBXO28, MND1, LRRC27, PPID, GDF11, LINC01852, ELOVL2-AS1, DEFB104A, ZNF582-DT, AC079305.1, FBXL9P, DARS1, SCARNA16,
MRO, PRKD1, PPP1R3E, CLDN10-AS1, PRKN, SNORD27, PIP4P1, ENSG00000259155, ENSG00000225979, HJV, CNOT9, TSLIG3C, TAC1, PAQR5-DT, BCL2, KLF7, MRE11, ANKRD11, ENSG00000247199, AP001160.3, SNX13, DUSP15, GNG2, COPA, HSD17B1-AS1,
SRRT, TSPOAP1-AS1, CHFR, CHST13, ENSG00000237753, YOD1, LYRM2, RPL38, FGD2, BTG1, PEBP4, NOMO2, DRC7, STK33, XBP1, ENSG00000171570, ANTXR2, KITLG, FABP3, FRK, MRPS18A, NEURL4, NCAPD3, TFIP11-DT, ZNF768,
ENSG00000196951, WAC, CHRNB2, ENSG00000280303, TMEM198, CAPNS1, TNS2-AS1, INPP5K, NDRG2, SNHG19, DLG4, SIDT2, SALL1, ENSG00000256763, TMTC1, SLC61A1, NOP10, LTA4H, AC004854.2, ENSG00000240992, SSR3, CHD1, MPI, AP001172.1, NPM1P25,
JADE1, PLEKHG2, APMAP, PHLDB1, CBX7, LRWD1, MDGA1, RNU6-841P, FOXJ2, AC005828.5, MNX1, MAPK3, LCMT2, PTS, PPP2R5D, SPART, MAJIN, TAFA2, TIMM10, ENSG00000248884, RAG1, MAN1A1, ERCC3, LOC107985020, EML1,
AL445248.1, SCML1, SPAG16, BIVM, RIN3, ATP5F1A, DBH-AS1, DSCAM, ENSG00000271727, CEP57, FAM114A1, RPUSD3, RNA5SP141, ARHGAP11B-DT, CD24, SDR39U1, RPL30P9, PINX1, AC006299.1, FOXE3, PCDHGA10, ENSG00000279439, TAT-AS1, TRIM23, H2AC15,
WWP1, GADD45A, AC087388.1, GRB2, AEN, LRPPRC, ENSG00000231070, CCDC144NL, TUNAR, ENSG00000267676, PCBP4, CD33, MPND, BRWD1P3, CSMD3, CHST2, WASF3, TAB3, STARD10, SNAI1, ZNF750, ENSG00000227773, ILKAP, ASF1A, RGS9,
CBX5, CNKSR3, ENTPD6, ENSG00000227376, NDUFS2, MEF2D, SLC1A4, SERINC2, LOC105372753, DIS3, LARGE2, MTLN, PABPC1, NFX1, NPHS1, CDH3-AS1, SH3TC2, YTHDF1, NPHS2, BRAF, MBD1, ENSG00000120709, ENSG00000264772, ENSG00000250417, DIP2B,
AC112907.3, ENSG00000248803, FRMD8, DUT, ZDHHC21, ENSG00000216775, MIR4466, ENSG00000258653, MIR6854, ADI1, LIMK2, NPLOC4, KCNMB2, ENSG00000249540, ESRRA, FBXL7, USP45, MTRF1L, ECSIT, ARPC1A, CCDC184, TPBG, EIF4H, AL136301.1, ENSG00000197692,
MIA2, LINC00620, SNAP91, CSGALNACT2, RPH3AL, HOXC8, NBPF11, HOMER3, CXXC4, LINC01720, SYSRN, C11orf91, ENSG00000244649, AL645941.3, SLC30A6-DT, TUBA8, ENSG00000263934, PPT2-EGFL8, ENSG00000170919, AGFG2, MIR219B, PPIE, PRC1, ST8SIA2, CTNND1,
PRMT2IP, CCDC91, ECI2-DT, ENSG00000214796, SFXN1, ENSG00000205464, MZT2A, GAD1, PTGES2, WDR45B, METTL6, ERBB2, MAD2L2, TIMM23, UBXN4, AC074327.1, ENSG00000273297, PFDN5, C11orf68, DIPK2A, AC039056.1, BRCA2, C10orf95-AS1, MIR4267, FOXP2,
RASAL2, ENSG00000259720, NF1, CDR2L, AC118553.1, SPACA9, SATB1, HIKESHI, ZRANB2-DT, PAN2, PARAIL, TNFRSF18, LRRC23, PPP3R1, CDC42SE1, C12orf76, TTLL1, ENSG00000260848, ANGEL2, EPS8L2, FOCAD-AS1, DAB1, C1QTNF4, CFAP43, ENSG00000232480,
EXTL3, U2AF1L4, CYYR1, MPDU1-AS1, SNRPE, LINC02445, PTBP1, MIEN1, IGFBPL1, RAB33B-AS1, BATF3, FBXL17, ATP6V1B2, H2BC9, MGC12916, TFDP1, EFNA3, ZNF271P, PSD4, TMEM167B, OPN4, SLC35E4, KLHDC4, ASTN2, CSHL1,
STXBP5-AS1, EDC3, GAS2L3, MLLT11, TXNL1, CHD2, ENSG00000273270, DCAKD, TOP1, SEPTIN4, LL0XNC01-250H12.3, CSNK1G2, RAB11FIP5, MPV17L2, SLC9A6, CIAO2A, ZNF675, TATDN2, LSAMP-AS1, LINC02614, BTAF1, TIMM22, FLNA, RPL36A-HNRNPH2, SLC41A1,
MRPL9, RPL7L1, SPATA17, MCM3AP, MRS2, NOVA1-DT, TRUB2, EHD1, EIF2AK3-DT, CAPN10-DT, MRPS17, KDM4C, AL512288.1, FSD1, LOC93429, RALB, HAP1, ENSG00000224104, CUL5, ENSG00000269921, AMACR, CDH13-AS2, LOX, BLTP3A, LINC00463,
PSMC1, RNF38, GNG12, PRDX5P1, TMEM179B, UTP18, DHX30, AC005520.5, DHCR7-DT, MGME1, SMARCD2, ZNF586, ENSG00000261431, MAP2K5-DT, AF111169.3, GOLT1B, ADRA1B, ITSN2, DHX32, TRERF1, ABCB8, LRRC34, ENSG00000259347, TMEM192, MXD3,
UBE2Q2P6, ENSG00000158747, BEND5, SLC44A1, EIF3E, RCBTB2, RNPEP, BTN2A1, H2BC15, KDELR1, DOK4, TTBK2, PRMT1, GATAD2B, PARGP1, BRD3, CEBPZ, ENSG00000233937, CYP20A1, CENPBD1P, ELOA-AS1, APEX1, CXXC5-AS1, SYT14, ACOX2,
SLC2A11, NR2C2AP, GNB1, IVD, TEX14, TRPS1, MIR6745, GEMIN6, ARID3A, PHACTR3, CARMIL1, CEMP1, SLC35A3, CYP11A1, LOC284798, FOXJ3, AC011498.1, AL022328.3, TAF13, AC092807.3, HES6, ELP3, PSMD14-DT, ENSG00000263809, KCTD11,
TP53INP2, TSPAN6, PGGHG, GREB1L-DT, NOM1, AL139240.1, ENSG00000203546, CCDC102B, RORA-AS1, ENPP3, TIAM2, TMEM175, KIRREL1, KANSL1L, CCDC159, AC074050.2, HADHA, SAMM50, LOC105374328, ID4, PSMD11, WARS2, RAB29, BLZF1, INTS1,
PRKAA1, FER1L5, DNAJC9, MRC2, NEURL2, WDR70, PSMD7-DT, DDIAS, LGALS3, ENSG00000255790, SUGT1P4-STRA6LP, SNORD115-10, SBDSP1, PRANCR, ATP6V1A, CFAP418, ABCA12, OR2W1-AS1, UBC, RPL4, BOD1L1, QRSL1P2, TIMM23B, HSD52, XPA,
THBS3-AS1, ENSG00000260103, FAM32A, GSK3B-DT, AC009126.1, CCNY, AC073957.1, SEC61G-DT, ARHGAP11A, ABCA2, SPC24, RPL15, NT5C2, RNVU1-2A, AP006219.1, ENSG00000236333, ENSG00000274272, LARP1, SULT1C5P, THAP7-AS1, CSF3R, KANK2, ENSG00000205534, TTC39CP1, PIM3,
EMC2, LRRC58, UQCR10, TEDC1, PHTF2, SLC8B1, AXDND1, ENSG00000273066, TMEM132A, UBAC2-AS1, NF1P3, ANKRD6, ENSG00000264029, SRGAP2, MYL9, ZNF436-AS1, CPSF4, HEMK1, BCAS4, GET4, CATSPERE, UHMK1, TRIM74, MTFP1, TAPT1-AS1,
ENSG00000223635, LINC00317, BCAP29, ZNF418, ENSG00000233684, ENSG00000272663, TPRA1, TIMM29, ZNF252P-AS1, PSD2, EP300, SNORD116-1, KLF11, CRCP, MIDEAS, PTPRM, PROSER1, GET3, ACAA2, HK2-DT, SDC3, C11orf52, CASP1, COX4I1, EMD,
NUP37, ZMAT3, HECW2, CTNNA2, CREBRF, RNU5A-1, TIMM8A, FIGNL1, PDIA6, TSPAN11, SFI1, RIT1, VN1R35P, UBL7, RHOXF1P2, NDUFS4, ADAT1, CYCS, ZNF611, RBM7, RPS15, MYO15B, RN7SL302P, TRIM8, RPL37A,
MIR203A, AACS, EFCAB5, RRP8, ENSG00000267604, TMX2, GPR19, BABAM2, THOC2, NPC1, RFK, AHR, RHOQ, RTKN, CSMD1, DIS3L, NOP53, JOSD2, NTAQ1, ZNF568, ATAD3C, ENSG00000254065, SERBP1, SH3KBP1, EXD2,
SFT2D3, DUOX1, RPL37, TGIF2, AC091271.1, ENSG00000226803, ADAM20P1, SEM1, SUGT1-DT, LINC01600, ENSG00000260057, SDHB, LINC02898, AKAP2, USP34, NFE2L2, ENSG00000261242, HMCES, SFXN3, RHOBTB2, AC125603.1, TCP1, TBC1D4, AL606534.1, AL118556.1,
GPNMB, SGK1, AL590438.1, ZWINT, CAPN10, ZSWIM1, NRM, PTPRJ, IGF2BP2-AS1, AL663074.1, LRRC1, YWHAB, POLR2B, MIR5696, SNORD116-5, SEMA4B, ENSG00000260565, PANK2, ENSG00000215878, SDHD, TP53BP2, ATP8B4, AKR1B1, ENSG00000278334, SYPL1,
HSPE1-MOB4, ENSG00000215049, OTX1, ATF7, RIC1, LRRC41, DHRS13, TUBB3, NUP93, NDUFAF2, ENSG00000278934, BX005266.1, PLEKHH3, CYBC1, LZTFL1, DHFR2, PKN2-AS1, RNASEK-C17orf49, RCC1L, TMLHE, WHR1, DOCK4, VCP, AKAP11, PIERCE1,
CDYL, ZNF606, RFX8, RNU6-522P, RN7SL2, THOC5, RN7SL443P, ENSG00000248715, MAX, ENSG00000223458, PABPN1, FBXL2, CDC16, NPW, SKP1, MRPL40, RPL9P13, RGS3, RPAP2, TFAP2A, STYX, PIGW, EHD4, ENSG00000264373, ABCB10,
TOLLIP-DT, WNK2, AC060765.1, LARP4B-DT, MZT2B, TBCC, ENSG00000279753, CBLL1-AS1, CARD10, ARFGAP2, ROBO3, IGSF5, AL353747.2, PLCH1, AL138762.1, HEATR5A, ZNF623, LRRC37B, AC013553.4, BBS5, SPIDR, ENSG00000265008, MBD5, ANKRD26, TMEM132C,
LOC107986178, ENSG00000249747, MIR6891, ISM2, ENSG00000225850, MCL1, TMEM9, DNTTIP2, LTBP3, ENSG00000272752, CALR, SMNDC1, ZC3H13, LEF1-AS1, TMEM60, PAK2, LOC105370670, THAP9-AS1, AC090607.5, PANK1, ARFGEF2, ENSG00000230337, PATL1-DT, CNTRL, PCAT7,
SLC25A2, RAB5C, UBE2R2, TAS2R18P, ZNF212, PTPA, TUBB6, ILF2, ADCYAP1, SNORD95, TIMM17B, NDUFB2-AS1, PCNX4, PICART1, RBAK-RBAKDN, SH3TC2-DT, MAP3K9, TMEM186, ST3GAL2, NECAB1, ENSG00000263345, HTT-AS, FAM53A, RRP7BP, AC087752.3,
CHCHD7, SAMD8, UBE2L6, VPS29, DHX15, TSN, TANK, CDC42EP4, TUT1, MED29, SH3YL1, LRRC75B, AC013731.1, STAT1, SFMBT1, ENSG00000232104, ENSG00000260342, NRAV, TSLIG3B, EMC6, ENSG00000279407, METTL18, ZNF865, ZNF23, AC064801.1,
ENSG00000233124, DIAPH3, NSA2, HPSE2, GSN-AS1, CDKN2A, AEBP1, TWF2, ENSG00000251550, AC104653.2, TNFAIP1, FRMD4B, SH3BGRL, RAP1B, TRIM59, FOXK2, UHRF2, H2AC8, DNAAF5, NKAPD1, LCTL, TRMT6, ENSG00000231160, ZNF337-AS1, HYCC2,
ENSG00000234509, R3HDM2-DT, PPP5C, ENSG00000276185, F2R, OCEL1, RAB12, PELI3, IER5, EFHB, ENSG00000256742, CACNG8, VARS1, AC067750.1, OAZ1, CCDC24, CCDC8, COMMD9, SF3B5, TARS2, TOR1B, GFAP, SYNE1, NSL1, CYFIP1,
AC118653.1, PMPCA, PLEKHH2, RAD54L, CHKA, PTOV1-AS1, AGK, AC233992.3, CHD3, GALNT17, PAQR9, IRF2BP1, TNFSF10, MIR5694, PLEKHM1, C16orf95, LAT, AC021242.3, ABHD2, RFC4, INSIG1, CASTOR1, FAM161A, POLR2J4, BICRA-AS2,
OSBPL1A, LAMTOR4, MIR128-2, PSMC6, AC090116.1, FAM110A, SFTPB, VWA3A, AAR2, EIF4ENIF1, NARS1, ZSCAN16, WWC2-AS2, SPG21, RNF220, CIAPIN1, PTPN23-DT, EMC1-AS1, PNRC1-DT, LARP4, CENPP, TRIM11, AC010504.1, PPIL4, SPIN1,
RMDN2, GORASP2, CTB-30L5.1, GAR1-DT, KPNA5, POC1B-GALNT4, IPO13, THEM4, SLC45A4, TNK2, ENSG00000274397, TSC22D1-AS1, AL138963.4, HEATR6, LOC392196, BRIP1, IGDCC4, MIR581, RPS12P6, SMOC1, TRIOBP, PDCL2, COX7A2L, TMEM70, KLHDC7B-DT,
ATP2B4, ENSG00000236107, STX16, ENSG00000260576, DPY19L3, AC078802.1, METTL25B, GULP1, ENSG00000177337, POP4, ATG16L1, HTRA2, LINC00847, ORC5, ZNF655, CMTM3, TRIM9, DERL2, AC008438.2, MON2, ABAT, ADAMTS19, KIAA0753, PIN1-DT, GSKIP,
IFT54, METTL4, CISD2, MKRN3, ZNF816-ZNF321P, MKNK2, SSX2IP, PSMB5, COMMD2, ZFP36L1, ENSG00000213003, CTSL, AC064805.1, SLC9D1, LOC124904695, PPM1L, TMEM185B, DKC1, SPAG8, ARMC1, AP1M1, RN7SL801P, NME2, DDX19A-DT, CARD8,
AC022467.1, TFAM, RNA5SP358, RNF121, TP53BP1, ASXL3, WDTC1, LINC00989, SCO1, MAEL, SREBF2, CD99L2, PDE4DIPP6, PPP6C, LINC01465, ZNF696, MBTD1, EHD3, AC006449.6, CTTNBP2, FKBP1A, ZNF251, SMG6, AC133552.5, PFKFB2,
TIGD6, CREBZF, ZNF445, ENSG00000268790, CLBA1, EEF1E1, FBP2P1, ZNF90, CHMP2A, PPP1CC, LRRC17, STAT5A, RPS3AP34, AL356859.1, UBLCP1, KHNYN, FCHO1, CDKN1B, ERO1B, EFCAB6-DT, GGH, BMPER, CYYR1-AS1, SMAD4, C9orf47,
SNX15, RNU4ATAC5P, MSN, FAM184A, SNAI2, ZNF804B, FKBP4, DPP8, KCTD13, ENSG00000269961, PDS5B, PUS7, KBTBD3, LINC01923, FLVCR1-DT, ENSG00000229273, ZNF606-AS1, AC007570.1, LMF2, BTG2, NR2C2, RNU6-613P, TP53, RN7SL181P, NGDN,
DNTTIP1, RPRD2, AC134772.1, SLC38A10, SMYD3, AC018653.3, CCHCR1, INTS9, SKIL, XRCC4, SNTB2, KGD4, CPNE1, PARP10, LCOR, DPY19L3-DT, ZNF274, HSDL1, DUTP6, LBR, HOMER2, ZNF776, PDE4C, ENSG00000270598, FGFR3,
AL158152.2, SAP30-DT, LPCAT4, ZNF236-DT, LRFN3, NCDN, LOC105375303, AC010735.2, LINC01511, FUCA1, CERK, MARK3, MTHFR, ALS2, ENSG00000180015, S100A1, AKNA, AC092944.1, ZNF615, DYNC1LI2-DT, TPX2, PTPN2, TRAPPC8, ECM1, ENSG00000179082,
ACTR3B, EOGT, REXO1, TNR, SCN3B, SAT2, SCD, LINC02587, ENSG00000278822, CBR4, ENSG00000279584, RAB8B, RNU6-409P, HOXC-AS1, EFCAB12, PCGF1, SNX30, CENPI, KANSL1, C1orf122, FICD, E2F7, BLTP2, NOL8, ENSG00000255568,
ENSG00000260608, MIR345, MED12L, NFKBIB, RDX, AC016383.1, AFF1, UQCRC2, TCF3, CCP110, ZNF547, RXRA, RPL26L1, NOX4, ENSG00000213630, TGOLN2, SYBU, DDX27, ENSG00000258402, COPS5, PIGM, ENSG00000267699, ZNF616, ENSG00000213078, MBD4,
VOPP1, AC245052.1, H4C13, MT-TG, RMND5B, ZNF414, ZNHIT3, ATP6V0A2, PIBF1, OGFOD2, LINC02280, INHA, MSLN, SLC7A8, RNF213, VIM-AS1, ENSG00000224510, LIAT1, MT-TK, PGBD2, AC079949.1, ENSG00000218757, CHMP3, VMA22, HMGCL,
AL359397.1, TTYH1, UXT, CFLAR, DDX24, SHISA7, MIR4664, PPP1R9A, MEIS2, RAD52, CBX2, RGS14, CIBAR1-DT, ATP13A4, ABHD17B, RN7SL145P, SAMD14, ENSG00000232815, DYNC2I1, AC107072.1, ZYX, FBXL18, SERPINI2, ZNF536, ENSG00000272562,
ABHD13, RAD21-AS1, CDH4, MFAP3, EPRS1, DNAJC10, PALM3, CMC4, ENSG00000226515, CCR10, ZMYND8, AC244517.11, ZNF582, NBPF25P, RBM5, ENSG00000280916, NTM, BTBD19, TMEM216, AC074044.1, LACC1, CRADD, TIMM21, VIPAS39, LINC01273,
IFT27, RPA3, CD247, CDC14A, CFAP68, COL1A2, PGM1, RNA5SP74, KLC1, OSER1, AC087664.1, ENSG00000215146, STK32C, LINC01426, SEL1L, PLXDC1, HSF2BP, SRSF3, WDR83, HNRNPAB, MAP3K3, AL133396.2, DLG5, GADD45B, BRSK1,
OGDH, POLG2, NRN1, MYRFL, RPL37A-DT, MIA2-AS1, CHTF8, TWNK, SLC2A4, TUBGCP6, ENSG00000250519, ENSG00000283189, ACTB, RUNX1T1, CBX3P2, ZFP69B, ATP11B, SUCLG2-DT, RPL36P17, ASF1B, UXT-AS1, CCSAP, POLE, ENSG00000257135, MYOF,
AC103724.3, CCDC142, AC069185.1, GHSR, TSPAN13, TENM3, LINC01962, MYO19, SPINDOC, LRRK2, TMEM120B, SRF, USE1, BAX, TVP23C, LINC01322, NKRF, CEP135, TCERG1, MYO1A, ENSG00000280110, NGEF, CYP1B1, MPZL3, POT1,
OR4G3P, ILF3, IFITM3, PLCH1-AS1, ST3GAL4, MCUB, ZDHHC2, SPRY3, EIF2AK4, ALG13, THOC7, MBLAC2, ENSG00000261067, REST, ENSG00000255666, PABPC5-AS1, GLMN, LINC01089, RN7SL67P, FLRT2-AS1, CHEK2, ENSG00000196826, ING3, COG5, LYL1,
CAMKMT, SULF2, COBLL1, PCNX2, POLR2I, KLF5, ABCA8, CBFA2T3, ZNF605, PITX2, CHKB, NIPA1, AC110285.6, FRY, SORBS1, AC064807.3, ASXL1, GORAB-AS1, MIPEPP3, RGMA, PINLYP, RPL35, GMEB2, IPO9, LOC101927572,
FIBCD1, NKAPP1, BTG3-AS1, NAPA, C18orf54, PSMA3-AS1, TCAF1, ARHGEF18, LOC124900372, SELENOI, MAP7-AS1, NHSL2, GPATCH2, ENSG00000253553, COPS7A, MAGI3, CNTNAP3B, PGLYRP2, TUBB8P8, WWC1, CAMK2D, ENSG00000272869, KDM6B, JPH4, ENSG00000232455,
ENSG00000230091, ENSG00000265916, MT-TL2, COL6A4P1, MTSS2, AL136115.1, YPEL4, CHCHD10, SEC61A2, AC068025.1, EIF3D, TAF9B, PIK3R2, MYCBP2, MRPL38, ENDOV, ITGB3BP, CHN2, CERT1, RNF34, YIF1B, IRX5, XXYLT1, COA5, ENSG00000281311,
CCT5, POPDC1-AS1, NRAS, CLNS1A, LMNB2, IRF2, CKB, CAPRIN1, NPAS2, XRN1, IRS2, AL359710.1, BCL7B, C9orf72, ENSG00000177822, UHRF1, HAT1, SNORD15A, TM4SF19-AS1, COMMD10, ENSG00000141979, TRIT1, ZBTB43, MIS18BP1, TMX4,
STIM2, ENSG00000276089, ENSG00000237782, ENSG00000265342, AC010761.2, GARIN3, S100PBP, CKLF, NCR2, ENSG00000241202, POMT1, RBBP5, WASF2, GTF2A1, ENSG00000248121, ARHGAP18, MARCHF10-AS1, LOC124905013, TMEM25, ZNF276, PHKB, EIF2D, LOC127814295, NT5C3B, C8orf34,
ZNF146, RABL2B, ENSG00000273047, SHQ1, ECHDC2, ALDH3A2, STEEP1, RAD21, POLE3, HACD4, MLLT3, LINC02118, PFAS, ENSG00000232065, BRAT1, SF3B3, PRKCSH, LOC124904535, UBP1, MORN1, CSNK1E, ZMYND12, WASHC5, SLC9B2, RN7SL167P,
ZIC2, PROCR, POU6F1, ENSG00000260285, DHX35, MTRES1, ECPAS, CCDC102A, RPL18A, BCDIN3D, OR51A5P, UBB, RUSC1, ENSG00000226659, ARHGEF17, LOC102724220, GATA5, KCNS1, ARHGAP29, AL031710.2, GCGR, NECAP2, RNU4ATAC, COPS8, IQSEC1,
SLC4A8-AS1, STX16-NPEPL1, ENSG00000259784, AC011840.2, MIR2113HG, USP44, TPT1, LINC01970, LOC124903372, TMEM129, ENSG00000188185, LINC01142, HAUS8, AL645939.4, SFXN4, IER3, ENSG00000181135, AP4S1, FMO9P, ZNF3, RABGEF1, RNA5S12, ENSG00000258012, TRIM62, NICOL1,
UQCR11, HHEX, RAD54B, OPA3, GATC, ZNF814, SMAD1-AS1, AC069061.2, RNA5S6, PLCD1, ARHGEF12, SERAC1, FHIP1B, RNU5B-1, ABHD8, LOC124900339, CDON, LRRC51, RMC1, ENSG00000272269, MIR548C, TBC1D9B, ZNF177, PI4KB, NEMP1,
TMED7-TICAM2, CLTCL1, NUDT21, LINC02363, ITIH5, PRPF38A, ZNF808, CD160, AL117335.1, VMA12, SNX19, ILF3-DT, AC079336.1, LINC01535, DOCK6, TAF4B, MTURN, ERBIN, MLLT10, POP7, TMEM109-DT, HIC2, A1BG-AS1, PPP1R14B-AS1, EIF4A1,
ECE2, ENSG00000169093, RD3, ZFAND4, BTF3L4, CLPTM1, TDRKH-AS1, AMMECR1, VMAC, KAT2B, LHX2, POLR2M, GTF3C4, GNAS, AC074099.1, PGCKA1, NKTR, ZNF584, KRT8P12, CA14, LINGO1, NPHP3-AS1, NDUFA3, OPA1, TRIM16,
ENSG00000232044, ENSG00000260669, PLS1, VWFP1, ACP6, LOC124902076, EPHA7, ENSG00000250900, ENSG00000224807, RPN1, DR1, AF111167.1, NUAK1, MCM10, PTPN14, CILK1, SPX, ACVR1, ENSG00000255823, AF111169.2, ATP5F1C, UFD1-AS1, ENSG00000273269, ENSG00000269139, AC079305.3,
BBS1, ADH4, C2CD5, ENSG00000251619, TLCD1, RILPL1, ASAH1, C11orf71, MESTIT1, BTBD9, PITPNM3, TSPAN15, CHD9, ZNF384, POPDC1, FZD10, ZNF423, ZNF181, ENSG00000197182, CDKN2D, CDK13, LINC01778, ATP5IF1, PAM16, SNX30-DT,
ENSG00000265614, LINC01144, AP2M1, SPRED2, ELK4, GSE1-AS1, GNAI1, TTC31, ENSG00000215838, NETO2, DTX3L, STAG1, PRRC1, STMN1, ENSG00000279363, SIRAL2, MIR550A3, RBM4B, NIFK-AS1, MIX23, SNORD114-30, MIR199A2, ENSG00000256975, SGF29, ZNF598,
PHYKPL, TRUB1, SUGT1P4-STRA6LP-CCDC180, PHB2, ENSG00000115239, CENPCP1, AC009403.2, PATZ1, OSBPL11, IQCH-AS1, TWF1, ENSG00000275387, TBL3, TFCP2, MAD2L1, CSF2RB, LINC02870, OSCAR, TRNT1, NHP2, PSCA, CELSR2, RGS8, GON4L, TXNRD1,
BACE1, AC010745.4, MYOCD, TRNP1, C9orf43, DBNDD1, ALG1, CRELD2, ZNF669, MCCC1, DAGLB, TEC, PRMT5, AC243960.1, SLC16A9, ATP8B1-AS1, ARMH4, SLC38A2, FAM76B, SMAD5, ARRDC1-AS1, REL, XRCC5, THAP12, RAD51C,
LOC124906142, AC020922.4, HIST2H2AA4, NPRL3, ENSG00000259717, RAB11FIP3, ZNF561-AS1, MRGBP, SLK, ENSG00000225739, PALM, ZNF516-DT, KLHDC2, CRYZ, ZNF473, TEX261, TRAPPC1, ELAVL1, PCCA, TMEM243, FAM242A, ZNF138, AC243829.1, DXO, ANKRA2,
SYT17, ENSG00000254014, UBXN6, GAREM1, CPNE4, NPIPB2, MRPL2, MRPL3, TMEM167A, EBAG9, EXOC3L4, AC018521.4, TMEM245, EEA1, TSPYL4, FAM225B, BHLHE40, USB1, GUSBP11, NDUFV1, SLIT2, TMEM176A, AC026803.2, HCG27, ENSG00000266036,
INSIG2, LINC00879, SAMHD1, KCNIP2-AS1, PPP2R1A, ENSG00000259788, PRKCI, BTD, ENSG00000271888, GPR173, DIP2A, TKT, KAT6A, STK4-DT, HMCN1, GAB2, WRAP53, ZIC4, SENP8, SMURF1, FAM13A, EIF3A, LOC100133137, CDKN3, ENSG00000270332,
CLASP1, REEP2, CLN3, ENSG00000259826, MIR6737, ZNF813, ENSG00000283176, RAP1A, BOLA1, XRRA1, HS6ST3, AC128687.2, ENSG00000261220, LOC100420800, AC126323.6, CAND2, UBE2D3, HIBADH, CHAF1B, MCM7, TTPA, ZNF705A, LINC01591, ATP5ME, SPSB4,
EDC4, EIF4EBP3, CCDC167, STX3, NBPF12, AC034102.6, SP8, SNORA24, AC008750.5, SFPQ, AC093620.1, ENSG00000279382, AMZ2, LINC01864, MTHFSD, MESD, PTENP1-AS, TMEM161B-DT, NIPSNAP1, GLYR1, RO60, LOC100128079, GPAM, CORO1B, RN7SL525P,
CIB2, ENSG00000283619, RPS4X, MCM3, MIR7151, LDAH, ITPRIP, KIAA0513, ENSG00000233723, SLTM, GOLGA1, FBXL19, ENSG00000269811, TAS1R1, CCNB1IP1, ENSG00000280331, GTF2F2, ETNK2, APCDD1, AC239799.1, ST14, CEP290, ST18, RPL3, SGK3,
ENSG00000263020, ATP11A, METTL23, ENSG00000242073, PCDHB18P, QPCTL, CALB2, B4GALNT1, UBAC2, RSPRY1, PALB2, AL392172.1, TOGARAM1, SENP5, ENSG00000264070, ANKRD33B, ZNF875, SART1, AADAC, PEAR1, FAM120A, MPPE1, SEMA6A, BICDL1, ENSG00000258285,
NTF3, SPECC1, PSMF1, ENSG00000283197, SCFD1, LRRC75A, AL450442.1, MIR4666A, AC016257.1, WWP1-AS1, DCBLD2, SRSF4, FAM111A, ENSG00000163602, KPNA3, UNC80, KCTD7, AGTR1, XIST, ATP6V0CP3, HNRNPM, ZDHHC14, DNPEP-AS1, MYPOP, AP005432.2,
P4HTM, LINC00426, POGZ, ITGB1BP1, NUCB2, LOC101929494, NBEA, ZNF610, ZMPSTE24, ENTR1, RNF214, CPT1C, MUC4, SLC35C1, GLDN, ENSG00000213673, GNRHR2, AC100835.1, AGAP3, ZNF83, SEC22A, CSK, VASP, HMGN1P16, CREB3L4,
RANBP10, AC096649.1, ABHD3, AC078776.1, RSL24D1, RBM3, SMPD4, TDP1, URB1, GAL3ST3, ID1, RNA5SP322, VTI1A, METTL5, ENSG00000249514, NAA80, EXD3, STAT3, SPRING1, EMC1, ZNF677, AC011474.2, TMEM38BP1, DNAJA3, ASB12,
ABCB1, LINC02716, ABCD1, ZNF189, ENSG00000227959, NAA35, ANKRD23, PCDH8, RBM12, TMEM39A, FAM216A, MISO1, GATD1, NOSIP, ENSG00000241767, LOC124904917, CRTC1, MORC3, AC004156.1, AGPS, ENSG00000229436, G3BP1, HCG25, CUL4B, KPNA2,
ZBED3, LUC7L, PHC2, THAP9, MICALL1, CPNE7, GPR162, NGLY1, RASSF1-AS1, SUPT5H, ACTL6A, YRDC, ENSG00000279430, ENSG00000272762, SH2D7, KLK14, CTF1, TNFRSF10B, CLP1, SCNN1G, AC134043.2, RRAS, BANP, GORASP1, PGM3,
UBE2V1, UPRT, MIF, CTNS, OCLN, ITPKA, ENSG00000277583, AP5B1, MEOX2, ENSG00000272145, UBE2D1, LPAR1, CALD1, MATN3, PHAF1, VEZF1, CYSTM1, PIGG, NBPF3, INO80E, SANBR, C8orf33, AQP4-AS1, ARHGEF7, LINC02140,
ENSG00000203761, AFF4-DT, AC116158.2, DEDD2, MIR137HG, RETREG3, ANKRD34A, ENSG00000241815, PAPSS1, MTIF2, TMEM260, REXO2, NANS, NR3C2, NOL3, NRXN1-DT, PCTP, ENSG00000280060, C22orf15, TBL1XR1, ACOX3, CFAP70, COG8, AL137802.2, LINC01495,
RIMS1, GDAP1, RNU7-27P, B3GALT2, CYP24A1, ZNF182, PITPNA, RASA2-IT1, DNAAF11, MTNR1B, POLRMTP1, CCT7, ZNF202, GPKOW, SLC43A2, AC091045.1, AC105020.6, COPZ2, TRBV3-1, NUDT11, PPP2CA, TMEM94, GPC2, ENSG00000236677, ANXA5,
ZNF260, CATSPERD, MAGED1, BEND6, CFAP119, EPB41L5, NOX5, EDARADD, OAZ3, AC114271.1, ENSG00000272273, IREB2, GABARAPL1, AFMID, DPH5-DT, NOP9, PAX6, WFDC3, ZNF800, CYC1, LINC01410, AL590666.3, TMCC3, SPTBN1, ENSG00000233871,
GCDH, ENSG00000237001, ZNRF3-AS1, TLE5, ARHGAP19, AC127496.6, ZNF287, RPL9, CASK, SUB1, FBRS, ENSG00000262777, POLR3C, SEMA4C, PDCD11, ZNF761, SLC38A3, ENSG00000263063, RXRB, ENSG00000250391, H2BC16P, CDK8, CMPK2, HECTD1, MRPL57,
TSPAN10, SNORA7A, AP1B1, SLC32A1, ENSG00000255016, RC3H1, QTMAN, MED12, HPS3, SQSTM1, PORCN, ENSG00000164053, ZNF830, ENSG00000228288, MRPL11, AC110760.1, CCNO, ZNF385C, CFAP36, SQLE, CHKB-CPT1B, TWSG1, STIP1, SELENOOLP, ENSG00000279691,
RPS16, MPDU1, ENSG00000260281, LINC02709, TUBA1A, IL6ST, RAB15, MRPS11, RNF144B, AC005324.5, AC067817.1, CAAP1, TTC6, NDUFAF6, APBB2, CORO7, LCA5L, EFNB1, ENSG00000255105, ORAI1, MAP1S, AMER1, AC092667.1, VPS28, DEFB126,
AL162497.1, TACC3, LINC01348, IMPACT, ECI1, FLOT1, MSI1, ENSG00000224086, LMO2, RPN2, TRMT61A, AC051619.8, MAGI2, FERP1, ENSG00000268744, AC005342.1, OGFOD3, MIR4287, GALNT7-DT, ACKR1, STX7, ZNF57, ATN1, C19orf25, ARHGEF19,
GPR137, PNMA1, WDR17, COL11A1, PKM, EEF1A1P10, AC130343.2, AC112220.2, MARCHF10, RNU7-13P, ENSG00000236939, ZNF41, FASTKD5, SESN1, PPWD1, SDHAF3, ZCCHC8, NOA1, SRSF10, AC080013.5, AP002770.1, SNRPF-DT, MDK, TXNDC5, TBC1D15,
ENSG00000233996, RNU7-143P, SPATA7, MRPS14, ABCC10, IRX2, STBD1P1, JMJD6, STOX1, NUCLEOLIN, SNORD116-4, BTG4, CDC42SE2, FBXO48, SCLT1, ACSL6, SNTG1, PIKFYVE, SIAH2, ERLIN1, LINC01126, RHOF, FMC1-LUC7L2, LOC101928893, GNAT2,
STAG3L5P, RP9, APC, CCND1, C1orf210, HCFC1, RANGAP1, SASS6, FRG1HP, GTSE1-DT, PLEKHA7, PTGR3, AKAP3, ADNP2, RNA5SP440, PRELID2, MYL12A, CDK11A, NUDT4, ENSG00000281039, ENSG00000283010, FBXO9, PLBD2, GGPS1, SDHAF4,
SAGE1, ENSG00000267120, FHIT, ERICH6-AS1, CRLF3, FKBP15, GAB1, NFYA, HDAC8, FAM156A, CCNF, ENSG00000258633, PTK7, NDFIP1, BBC3, MCM3AP-AS1, SEC13, HSPG2, KRT8P20, SBNO1, GOLGA6A, RRM1, RAB3GAP1, ARL17B, ZBTB5,
ROCK1, AP001160.2, ATMIN, CYREN, PDPK1, ZNF833P, ENSG00000283151, CCNC, AC022098.2, PLEKHG1, CHRAC1, MYO5A, PRUNE2, MAP6D1, JAKMIP1-DT, HSPBP1, ZNF215, BRI3, SLC1A1, METAP2, ADGRG1, AL157904.1, ENSG00000262099, TFPI, LINC01003,
IGFBP3, FABP7, ENSG00000225173, RPL36AL, ENSG00000272195, UNKL, AP001107.3, UBTD1, IMMP2L, SMIM18, ENSG00000236617, RNA5SP379, SF3B4, VCAN, NFE2L1, CYTH3, ELAPOR2, GATAD1, ENSG00000278982, EPCIP-AS1, RPS14, CSTB, PPP4C, PTK2B, ENSG00000253676,
INPP5B, FNBP4, RNA5SP21, ANKRD28, MIER2, ENSG00000248587, ZNF304, DKK3, CACYBP, LOC101926907, ATP8A1, TRBV23OR9-2, ENSG00000263212, MECP2, ENSG00000204183, ENSG00000255872, RDH10, FIGN, HDIP1, NOTCH3, STK3, SPECC1-DT, FAM220A, WDR5B, SWAP70,
SNAPIN, USP6NL-AS1, PHRF1, RHBDF1, ERCC4, OGG1, YIPF7, APEH, MAML2, HNRNPUL1, DPF3, ENSG00000269303, SMIM12, SCRN3, ZSWIM8, KTN1, MIR4645, NAALAD2, CIBAR1, AL355075.4, TTC7A, CCDC28A-AS1, AIMP1, FAM227A, EMB,
RTL8C, AL031432.3, TTC12-DT, ENSG00000217801, TRIM16L, ST20, RPL24P5, CARNMT1, ENSG00000272741, AMPH, LANCL1, AC053503.5, LOC100288172, PELI2, ENSG00000218586, ENSG00000244239, EXOSC4, HEXA-AS1, EFTUD2, AC012313.9, AC087623.2, APLP2, COX6A1, PLOD3, PTPRF,
MAF1, ENSG00000241572, KYAT1, ABCE1, GRK6, TMEM200C, ENSG00000257341, MT-TM, AGPAT4, RAPGEF1, AL031848.2, ENSG00000280229, TOB2, DPP3, LMTK2, CAPN5, ENSG00000272259, ENSG00000236519, ENSG00000265257, MRPL53, TRGV7, CSRNP2, TACC2, AURKAIP1, ENSG00000259953

Factor: CHD8 (chromodomain helicase DNA binding protein 8)
